Organism: Macaca mulatta
Source: Gene Ontology annotations
Aspect: biological process
Evidence codes: IBA biological aspect of ancestor; IEA electronic annotation

Genes annotated directly (4):
- VEGFA (vascular endothelial growth factor A): involved in, IEA
- DSCAM (DS cell adhesion molecule): involved in, IBA; IEA
- MEGF8 (multiple EGF like domains 8): involved in, IEA
- BMPR2 (bone morphogenetic protein receptor type 2): involved in, IEA

GO term: positive regulation of axon extension involved in axon guidance
Any process that activates, maintains or increases the frequency, rate or extent of axon extension involved in axon guidance.
Identifier: GO:0048842
Synonyms: up regulation of axon extension involved in axon guidance; up-regulation of axon extension involved in axon guidance; upregulation of axon extension involved in axon guidance
Parent terms: is a positive regulation of axon extension; is a regulation of axon extension involved in axon guidance; is a positive regulation of chemotaxis
Regulates: positively regulates axon extension involved in axon guidance
